Relations of Homo sapiens DCK in MSigDB transcription factor motif sets, through Pathway Commons

DCK has its expression controlled by E2F1; E2F4; ETS2; RB1; TFDP1; TFDP2.